BL4148 (USP36)
Homo sapiens, Harmonizome dataset NURSA Protein Complexes

Set type: protein complex
Association: protein-protein complex associations by identification of protein in complex recovered using IP-MS
Measurement: protein complex by immuno-precipitation followed by mass spectrometry

Genes (31):
GTF2I, SNRNP200, PFN1, ACTG2, TUBB6, IGFBP3, DSP, CCT2, GCN1, TOP2B, NUMA1, DARS1, DLST, TUBA3E, TOP2A, TUBB2A, MKI67, SMARCA4, RUVBL2, H2BC10, MPO, FLNA, POLR1A, TUBB7P, RIF1,
UBQLN4, HLCS, DNAH5, XRCC6, PPP2R2A, TUBB4B
